Transcription factor: XPA (XPA, DNA damage recognition and repair factor)
Species: Homo sapiens
Database: ChEA3 tissue library, ovary
Content: genes co-expressed with the factor in samples of this tissue

Co-expressed genes (300):
NOL8, BORA, BMS1, FKBP6, CWC27, VAMP7, USP45, TPP2, CCDC18, CNTD1, CPAP, MND1, AUNIP, TAF5, SLC10A5, BBS7, FSIP1, SRR, PROSER1, TRIM23, RNF17, ITGB1BP2, RPL23AP53, ODAD2, RP11-241F15.1,
PLAAT1, KIF2A, MYBL1, RP11-585F1.6, AGTPBP1, BRCA2, RUMY4, AC005488.11, SAAL1, OBI1, ANAPC1, DIAPH3, EIF5A2, NUP58, TSACC, SRP68P3, ANKRD18B, WDHD1, ATP11C, DZIP3, POP1, CCDC15, SATB2, RP11-454P7.1, ANKRD18A,
KBTBD8, CEP170P1, C9orf43, PABIR1, CDADC1, HTR7, OR1F2P, PP2D1, IMPA1, OR7E37P, NPIPA3, KIF14, TXNDC8, ZNG1E, FBXO30, INTS4P1, C5orf47, STYK1, CENPI, SUPT20H, TAF7L, RGPD6, CENPE, CYP2A13, ACSBG2,
AC108938.3, WFDC13, ZNF280C, PSG8, SUGT1P1, AC109829.1, WASHC2A, OR8H2, BSPH1, ATP8B5P, CTR9, ANKRD20A2P, KIF20B, BP-21264C1.1, OR1F1, NAA16, OR10D4P, CLSPN, OR2L3, OR7E1P, OR6M2P, POM121L2, ZKSCAN8P1, DIS3, PBX3,
HNRNPA3P5, KIR2DL2, POLR3B, CH17-132F21.4, RUMY2, RBM26, NPIPB1P, MTCYBP3, GOLGA8UP, SMR3B, NUTM1, TEX56P, TRIM49B, GJA10, GLYATL1P4, TXNRD3, CNTNAP3P2, GRXCR2, RP11-632K20.2, OR8G3, ZNF804A, CEP120, RNGTT, KRT39, AL365181.1,
OCM, ECPAS, DPY19L2P1, SLF1, NAA35, RP11-213G2.3, PDSS1, KIR2DP1, UMOD, NLRP9, DEFB107A, SPINT5P, AFP, DEFB108E, KIF18A, GTF2IP5, AC009237.10, FNDC7, RP11-170L3.6, SMG1P2, AC016577.1, ZNG1B, SYCP2L, OR7E145P, SLC5A4,
OR5AR1, MRPS10P1, VPS13A, OR8U3, DHRS4L1, ZNF705EP, LEO1, NF1P7, OR4C4P, PSG7, ZNF859P, FRG2EP, LINC00328-2P, OR1D4, RP11-439M15.1, OR56B4, C22orf42, AC004980.8, OR51F1, CCDC73, ZNF658B, OR10G9, ANKRD18CP, ST13P12, ZNF519P3,
KTN1, OR14I1, BTG4, AC018892.8, OR6Y1, C5orf52, U2SURP, OR1A1, SKA3, RP11-166N6.1, WASHC2C, NCAN, CT476828.11, CT476828.22, PSKH2, MPL, OR1D5, LCE6A, C1orf105, OR6N2, GDAP1, FBXO5, CH17-262O2.2, PPM1E, GLMN,
ODF4, RP11-195B21.3, NXF4, CNTRL, KRT1, CFTRP3, KIR2DS2, TRDJ2, PDS5B, OR2J2, OR6B1, ULK4P2, RP11-114H24.2, CCDC112, ANKRD26, TDRD7, RP11-707M1.9, DEFB116, ARB2BP, SMC3, AP000648.3, AGAP5, ARHGAP10, OR8K3, TRIM43B,
OR2L5, RP11-56P9.4, OR9G3P, ZNF734P, NXF5, BMS1P9, OR10G2, RP11-163O19.16, THOC2, DEFB127, AP000445.2, OR13G1, TPTE2P1, B4GALT6, LYLDT1, OR10G3, CHEK2P2, RP11-974F13.1, LRRC9, VWA8P1, NUF2, KIR2DL3, RP11-578C11.2, ELP1, PGLYRP3,
OR4K15, OR10J2P, OR1L8, RP11-111F5.5, CFAP141, OR4G2P, WBP4, BMS1P8, TRAJ50, DEFT1P2, FAM228A, MARK1, CTAGE1, OR51M1, AC112229.1, OR2J3, ZNF840P, ZNF285CP, OR6P1, MYH13, RP11-119D9.4, OR6M1, MEP1B, GPX5, PANX3,
SPO11, OR13F1, HELQ, DEFB110, TRIM51CP, LINC03052, GGH, TRAV8-7, OR4A13P, TRIM49C, PGBD1, OR4D1, KIR3DL3, MTND5P8, OR10A7, OR4K2, RP11-578F21.6, OR5BS1, OCM2, BMS1P3, SMG1P6, OR2L2, RP11-137P24.5, OR4N3P, RP11-216M21.8
